Muntiacus gongshanensis: curated Gene Ontology annotations
Source: UniProt-GOA
Evidence codes: ISS sequence or structural similarity

NADH dehydrogenase (ubiquinone) activity (molecular function, GO:0008137)
- MT-ND4L (NADH-ubiquinone oxidoreductase chain 4L): enables, ISS

mitochondrial inner membrane (cellular component, GO:0005743)
- MT-ND4L: located in, ISS

respiratory chain complex I (cellular component, GO:0045271)
- MT-ND4L: part of, ISS
